ID8 AZD1775 vs DMSO
Homo sapiens, Enrichr library Enrichr Users Contributed Lists 2020

Set type: gene lists contributed by users
Resource: https://maayanlab.cloud/Enrichr

Up-regulated or higher (90):
AKAP6, ALDH1L2, ATF3, ATF5, BST2, CCL5, CCRL2, CD274, CD74, CDSN, CHKA, CLEC2D, CMPK2, CSN3, CXCL10, DDX60, DHX58, DNAJB9, DTHD1, DTX3L, EXPH5, GBP1, GBP2, GBP3, GBP4,
GBP5, GBP7, GNRH1, GPNMB, HELZ2, HEPHL1, HERC6, HRK, HSPA5, IFI35, IFI44, IFIH1, IFIT1, IFIT1B, IFIT2, IFIT3, IRF7, IRF9, ISG15, KBTBD11, KLHDC8B, LARS2, LGALS3BP, MMP13, MPEG1,
MSLNL, MX1, MX2, NLRC5, NPPB, OAS2, OAS3, P2RX3, PARP12, PARP14, PARP9, PER2, PLCXD2, PYGM, RNF213, RSAD2, RTP4, SH2D6, SP100, SP110, SPRR1A, STAR, STAT1, STAT2, SVOP,
TAP1, TENM4, TMEM132C, TMEM150A, TMEM72, TNFSF15, TOR3A, TRIM21, UBA7, UBE2L6, USP18, USP41P, VNN1, XAF1, ZBP1
